# PMC9630342-Table 3.Docx-0-Down-Regulated Target Gene

Organism: Homo sapiens
Source: Enrichr library Rummagene signatures
Set type: gene sets mined from supplementary tables of open-access papers
Resource: https://rummagene.com/

Labelled down (638):
MCOLN1, THTPA, CPOX, DOCK7, UBE2R2, LPCAT1, BMPR2, SLC31A1, SCAF8, UBXN2B, YWHAH, CPPED1, PDIA3, ARPC2, ITGA4, DEDD, VCPIP1, STX7, NUP62, FGD6, ACIN1, SSH2, TMEM164, VPS13D, TRIQK,
RAB18, SRSF4, CLTC, MED13L, VPS41, WDR33, PAK1, VPS8, TRIP12, USP38, KPNA6, IRF1, BCL10, RB1, DEPDC5, LRCH1, SLC35A3, SP1, GNS, FGL2, LPCAT2, CIAO1, RASA1, TOR1B, GOLPH3,
PHIP, LRRC58, RAB14, GPR65, SPCS3, HGH1, TAS2R33, UNC93B1, BLOC1S6, HNRNPR, SACM1L, CHST12, NAA50, AP1G1, FCHO2, MYO9B, HAPSTR1, FARSA, FAM120A, FMR1, RHOQ, TTLL3, CHML, CHST10, DHX36,
RAB29, ARID1A, SPATA6, APPL1, IFI44L, LCORL, PDP1, MACF1, BICD2, ORMDL1, ITSN2, SERP1, SCYL2, NUFIP2, TIPE1, CD38, YTHDF1, TMEM154, RAP1B, LIMS1, ARFGEF2, SRP72, PAK2, DCAF7, KMT2D,
G2E3, TDRD7, CAPZA1, ACER3, KIF1B, F11R, ITGA5, TET2, TRIM37, UBE2K, MEF2A, MICAL2, BNIP3L, ADCY7, GNL3L, BTN2A2, POLH, ZNFX1, UBASH3B, PHACTR4, IGFBP1, CD164, MEF2C, DCBLD1, TPM4,
SIGLEC6, DDX60, MAP1LC3B2, TAS2R19, WSB1, ZMPSTE24, RRAGC, KLHL18, SFT2D2, SLC15A2, MBD4, TNPO1, SLC39A11, MRPS25, TYMP, FLT3, NPEPPS, TMEM167A, LIMD1, PRKX, TYW5, SGPP1, PLEKHA3, AUP1, TAS2R46,
SNX3, AP3D1, MBOAT1, FGR, CDK19, CPT1A, IFNAR1, LYST, PARP12, CSPP1, MYCL, SPTSSA, TVP23B, ZBTB34, XYLT1, CLIP4, KCTD12, ADCK1, MAP4K5, CTNNA1, CHMP4B, ATG7, PPM1M, EIF3M, TRIM69,
CYBC1, GCLC, ABHD15, STX5, PHF11, TAS2R20, ABHD13, DNM2, SMIM14, TMEM168, KIAA0040, FUCA2, COX5A, ATG16L2, TTL, NOMO1, THOC2, RNF103, SMAP2, TXNDC15, IRF7, EML4, HOOK3, HM13, FASTKD1,
POLR3G, TINF2, PPP2R5E, IQCB1, SCARB2, ZFP36L2, HEXIM1, PDE8A, ZBTB33, PAPOLA, TMEM65, C8orf44-SGK3, FAR1, PCGF3, PARP14, AGTPBP1, SEC24D, SPPL2A, MYCLP1, EVI2B, TM9SF1, LMBRD1, USP41P, ITPK1, MTMR10,
B4GALT5, RAB22A, CLTRN, MAP2K4, MYH9, ZSWIM6, PPID, IGF2R, KIF5B, EXOC1, TMX3, SLC25A40, ARHGDIA, PRR11, IPO7, WDR44, GNAI2, INO80, MED21, SMN1, ZNRF2, DUSP9, REEP3, HSP90B1, ATP2A2,
RPS6KA1, SERPINB8, KMO, SLC9A9, PHF12, SIGLEC14, MTMR14, ARHGAP26, CMIP, TAS2R31, TRAF7, CCSAP, DIAPH2, COG4, FIG4, CTNND1, MARK3, SMIM7, ARL8B, FBXL20, PRKACA, KANSL1L, POLR2E, GNB4, RBM12B,
TNKS2, TUG1, SLK, CHP1, USP34, TRIM25, RAB10, MYCBP2, PFDN1, TBC1D2, CREB1, CD74, STX12, SRCAP, TMEM138, AGAP1, RAB6A, FBXO9, RNF13, OGDH, AHNAK, SMARCC1, SLC35F5, IPMK, SLC35F6,
CHSY1, TMEM43, DUSP10, APOL6, AGPS, WDFY1, LYSMD3, MYO1F, STRN, PIGB, PPM1D, SECTM1, ATAD2B, OTUD4, PRKY, MTMR9, HERC6, PIK3CG, PYHIN1, MX1, DNM1L, YWHAG, GALNT1, PURB, TBCE,
HNRNPA2B1, GPBP1L1, GPR34, MXD1, RAP1GAP2, ERN1, LAMP3, SIN3B, RPS6KA3, BRD2, CHMP5, ACTR2, PPP2R5A, ACTL6B, USP18, MARCKS, SCNM1, DSTN, TRIM14, PLAA, JAZF1, HNRNPD, NRP1, LATS2, TLK2,
SEC23A, RDX, NIPBL, CD180, CACUL1, CPD, NOMO3, PRKCB, ZFYVE16, PREX1, ARF1, MOSPD2, ACOT13, ZC2HC1A, GNPAT, NHLRC2, CORO1C, SEC23IP, FRY, PLXDC2, NSUN2, CHMP4BP1, FBXO30, UTRN, WDFY2,
ARSB, MNDA, CCNT2, DNAJC16, TAS2R36, EXOC5, TMEM170B, CALM2, TAS2R30, BTN2A3P, RAP1BL, LTB4R, SPTY2D1, EFCAB14, RFFL, DIAPH1, NHSL2, TVP23C-CDRT4, LZIC, AGFG1, TVP23C, INPP5D, NFATC2IP, NFE2L3, UBXN11,
LTA4H, PID1, SMNDC1, FMNL1, TTC7A, MAP3K2, CHD1, NCEH1, CARS1, TMEM86A, RAB6C, KRCC1, LPXN, IQGAP1, ITM2B, MX2, GOLT1B, MAP3K1, MAP4K3, HERC4, ATXN1, CMC1, RMDN1, HIRIP3, WASL,
RAB7A, RAB12, STRAP, TGFB1, IPO11, VCL, ZNF326, BAG4, NADSYN1, KSR1, AKR1A1, SLCO3A1, NOTCH2, RIPK3, ZNF706, VCAN, RNF11, ATP6V1A, CPNE8, EIF4G2, TAS2R43, SOS2, TAOK1, DOCK2, MANEA,
TMUB2, UBE2B, AFTPH, UBP1, UBE3A, SLC30A9, CCDC6, NCOA1, EEIG2, STXBP3, SYN2, DCUN1D2, PSEN1, PCCA, PPTC7, ADNP, ARHGAP31, ITGAM, CDCA7, YY1, GPR52, COX15, CAMK2D, RAB11A, TAS2R45,
AUH, GOLGA1, CTDNEP1, SNTG1, SCIN, KPNB1, SMAD5, PRDM1, CD33, NUS1, TLN1, LAMP2, RAP2A, GMPS, RHOG, FAM135A, MEGF9, CDK8, CDC50A, QKI, NOMO2, PXN, TAS2R50, ARF6, ERP44,
UBE2E2, CKAP2, ACSL1, EFNA1, COG5, CCDC18, SMC1A, ATP6V1C1, KYNU, CSK, SNX18, CDC73, IAH1, SIGLEC5, FAM91A1, SLC43A2, TNFSF13B, PIGF, MSH3, SCAMP1, ETV6, UBE2D1, CSF2RB, SLAIN2, DENND6A,
DSN1, STIMATE, KHDRBS1, KPNA3, GPR137B, GMFB, MIS18BP1, PTGDS, POLR2A, ELF4, ELMO1, PTPN22, SNX29P2, ZFC3H1, EIF4EBP2, GNAI3, BNIP2, MYD88, DHX58, TM9SF2, EIF4G3, RAB2A, DHX15, CA2, MAT2A,
CAPN2, LYZ, INPPL1, ETV3, PHTF2, ZFX, LRRK2, DCTN2, RYBP, RAB11FIP2, TOX, NCOA3, FTH1, ARHGEF2, CKS2, MAP1LC3B, EFHD2, INTS6L, CAPRIN1, MBNL2, UBE2A, MKLN1, SSR1, FOXN3, SKAP2,
PRDM2, ANKIB1, KPNA4, YWHAB, ST8SIA4, GALNT10, GTF2A1, LACTB, UBXN4, SNX29, STAU1, PTP4A2, SLC30A1, FAM174C, CCNK, KCNRG, STK10, SGK3, ATP2B4, SH2B3, RBBP4, ARF3, LCP2, TACC1, NHLRC3,
PPP3R1, TP53, SMN2, NAPB, NCOR1, PRDM4, HSP90B2P, RAPGEF1, SLC35A5, BTN2A1, ARAP1, ANKRD50, YWHAQ, FBXO34, PI4KA, ABHD2, SPEN, TENT5D, CLDN23, TRIM24, PIEZO1, TXN, BCL6, CUL5, RAB6D,
AGO2, ATP1B3, ATL3, DARS2, SP100, GUSB, PTEN, PLEKHM1, EPM2AIP1, DLST, SRSF1, TMEM87A, MAP2K5

Study: PMC9630342
